Organism: Caenorhabditis elegans
Source: GTRD 18.06
Method: at least one ChIP-seq meta-cluster of the factor in the promoter, -1000 to +100 bp from the transcription start site

Bound genes (881):
sls-2.18 21ur-1117 Y71H2AM.20 mcrs-1 Y67A10A.14 ZK897.3 his-48 mcm-7 T27E4.1 K09H9.1 col-185 par-3 gfrl-1 21ur-3653 21ur-376 nduf-9 21ur-9414 F02D10.11 ugt-12 21ur-3995 T13F2.6 W08G11.6 coh-3 znfx-1 ZC412.t2
sls-2.5 Y75B12B.12 C05C9.t2 cox-6B M02F4.t2 K03B8.10 W01G7.4 K11H12.t1 21ur-8832 F42A10.12 ZC412.12 lfor-1 21ur-5046 rpn-2 C56C10.15 M163.14 nstp-10 W04D2.7 hsr-9 rpac-19 F22F1.6 Y73B6BL.282 Y69A2AR.37 Y45F10B.17 clec-2
F12D9.t2 W04G5.11 K07C10.6 spe-48 rsa-2 T21B4.t1 F11H8.t1 21ur-8970 F56F4.t2 F46G11.t2 Y48G8AL.18 F32D8.13 T06D8.17 smy-3 F59C6.19 H27M09.5 F36H12.14 hsp-60 C28A5.10 T08B6.64 F08G2.5 syf-2 T25E4.t1 natc-1 F08G2.13
R01H5.t1 F49C5.t2 skr-18 F25H2.15 T19C4.19 fib-1 K09H11.9 noca-1 21ur-9572 F54F11.6 F02H6.4 hum-2 snr-4 F28F8.t3 trcs-1 rpb-12 Y57G7A.3 F46G11.19 sls-2.2 suf-1 T27E4.12 Y105C5A.t1 C53B7.8 mir-8196.1 sup-35
M03D4.77 pgk-1 C27A2.10 21ur-10153 F10C1.16 sup-6 Y38E10A.t1 F43G6.3 W05B2.8 K08B5.8 21ur-6250 F38E11.10 sls-2.7 F10C1.t1 21ur-2607 smy-6 K11H12.12 lbp-9 R10D12.13 21ur-14334 21ur-1607 icd-1 Y105C5A.1284 linc-44 21ur-7368
21ur-12097 cyn-1 T11F9.15 F25H2.16 B0280.21 K11E4.t5 T10B10.t1 21ur-6932 C24G6.10 H41C03.3 larp-1 nhr-86 T21F2.3 cpz-1 D1086.3 Y73F8A.1175 ccnk-1 mam-6 ztf-28 clec-123 kel-3 cct-5 C53D6.12 patr-1 F58G1.11
Y73F8A.1165 zen-4 ZK897.4 pri-1 Y105C5A.1283 Y57G11C.35 21ur-753 syp-4 W04G5.16 Y24D9A.10 fld-1 str-148 21ur-12883 K02C4.7 clec-99 dhs-8 tmed-10 smy-10 F08G2.10 atgp-2 21ur-10649 F22F1.t6 T22D1.5 hat-1 smy-2
mir-4936 C17G10.14 dnj-19 21ur-13340 ZK622.8 T06C12.16 rpr-1 mir-4932 cogc-2 F08G5.15 T07D4.7 F54E7.10 ndub-8 F43E2.11 Y55F3AR.2 21ur-370 21ur-5223 fbxa-90 R11H6.5 21ur-11044 fust-1 T10B5.3 21ur-14524 F10D2.13 F46G11.t1
21ur-7362 fcd-2 21ur-15018 21ur-1009 C46C2.12 sls-2.14 rps-20 T19C4.12 K09C6.2 ZK994.7 Y73B6A.14 sls-2.16 Y41D4B.29 smc-5 gst-27 mir-4934 Y59E9AL.36 col-63 ash-2 Y17G9A.85 unc-31 ZK507.t1 T04D3.t4 dcs-1 Y75B12B.16
rec-8 21ur-2888 C05D2.16 C24H11.2 K06A4.t1 21ur-12218 rpl-17 C33A12.3 Y47H9A.2 C09B7.8 21ur-11529 21ur-12033 F08G5.t3 R05D7.3 set-21 swsn-3 Y73F8A.1173 F28D1.13 F08H9.11 sls-2.17 ska-3 spig-18 sls-2.15 F59C12.11 T19C4.17
puf-11 F14B6.t1 W06D4.3 thoc-7 F02H6.t1 T07H6.t2 H06A10.t1 sls-2.10 C15C6.3 cmtr-1 sls-2.19 tmem-107 klp-18 21ur-15376 pid-5 rpl-38 C18A3.12 C33A12.4 C23G10.2 rps-23 mir-354 C18A3.14 21ur-2152 Y75B12B.11 21ur-308
F12D9.t6 cpg-1 LLC1.120 K10H10.11 21ur-1545 F40G12.13 21ur-13582 T01B4.4 21ur-13723 21ur-11137 rps-19 F36H12.66 T27E4.22 Y48G1C.8 Y41E3.1 Y69A2AR.36 ctf-4 F36A2.7 Y23H5B.10 srj-51 21ur-9007 mog-4 K08B5.t2 pcrg-1 dnj-9
hrpu-1 ccar-1 C36B1.16 ska-1 cyp-13A2 aly-2 21ur-11924 pcn-1 F52D4.1 21ur-13202 K11E4.t6 21ur-14704 cert-1 R01H5.2 C53D6.t1 ntl-11 C40C9.t1 str-68 21ur-7860 21ur-8015 F39H2.3 Y47H9A.4 R11.t1 21ur-2561 T19B4.8
bop-1 dars-2 Y53F4B.9 F44E5.16 F01D5.12 klp-16 Y4C6B.t2 B0212.7 F56F3.11 rps-14 Y73F8A.t1 cup-14 unc-132 Y57G11C.1145 nhr-47 C08D8.6 catp-6 ZC412.t1 gpr-2 R07E5.16 21ur-8146 afmd-2 F39B2.14 ndub-10 mtr-4
sup-24 C47F8.9 F32A6.12 Y44A6D.5 ZK265.11 21ur-10600 Y54G2A.45 rrn-4.15 C28A5.7 zhit-1 tbg-1 21ur-8976 T19H12.2 21ur-9431 F38E11.25 Y57G11B.4 21ur-1525 R11.t3 F02H6.72 21ur-2243 srh-269 sls-2.1 21ur-4166 K11H12.8 F43E2.12
21ur-8265 Y53F4B.11 Y48A6C.4 K08B5.4 21ur-13979 K11H12.13 sco-1 M163.20 hpo-18 Y24D9A.9 T01B4.8 rpl-18A twk-5 21ur-5218 F42A10.t1 C16D9.13 B0491.11 pus-1 M02F4.t1 hsp-90 T18D3.t1 gyg-2 21ur-13489 C51F7.4 cct-8
rpl-41.2 21ur-3338 C08D8.3 vig-1 scp-1 ZK39.10 F25H2.14 smy-8 21ur-5279 Y49A3A.4 T05F1.4 spat-2 fre-1 T06D8.11 mir-1831 Y105C5A.1277 Y57G11B.t1 Y105C5A.1276 C47E8.4 mrpr-1 21ur-458 21ur-10291 F54C8.10 srh-86 Y4C6B.t1
ubl-5 T03F7.14 F25H2.12 W04D2.14 cdc-48.1 R05D7.8 C38C6.t1 F11A5.14 21ur-15184 W01D2.9 R11.t2 C33B4.4 21ur-8382 C51F7.3 dpm-3 21ur-13952 pas-4 F21C3.6 C16D9.11 cox-6A C23G10.1 K11E4.7 cyc-2.1 C01G8.1 21ur-11737
sas-5 wapl-1 21ur-3406 21ur-13468 rpb-11 21ur-8196 zwl-1 F42D1.t1 21ur-5535 yrn-1 T22D1.3 21ur-12181 smy-11 Y17G9B.5 F09G2.1 C52E4.14 msp-52 Y116A8C.44 Y41D4B.4 21ur-10279 F25F2.1 F15D3.t1 F38A1.17 T08G5.11 21ur-9721
sls-2.13 C23G10.7 21ur-4788 21ur-8153 21ur-2871 21ur-10063 F54E7.11 rps-12 T21B4.18 M01E10.5 ubc-6 tim-1 wago-4 cpg-2 Y55F3BR.17 bmk-1 21ur-9016 C18A11.13 rpl-36 dnj-29 taf-11.2 21ur-10927 21ur-8903 C01G10.7 clec-169
F58G1.2 copb-2 M03C11.3 hcp-3 smy-1 F55A11.10 memb-2 T22D1.8 rpl-15 F25F6.t2 F38G1.t2 T22A3.11 T09B4.t2 sls-2.8 ZC412.5 T19C4.t1 srz-97 T22A3.12 idh-1 htz-1 M01E5.t1 aps-3 dhc-1 CD4.19 Y82E9BR.30
F46F11.7 T03E6.t1 21ur-12279 21ur-11445 F59C6.18 F17C11.15 rbm-39 21ur-9650 ndua-2 rps-26 dyf-13 F02D10.12 cox-5B ZK897.2 C06E7.95 knl-3 T03F7.8 F08H9.10 K11E4.t4 sna-2 F32B5.9 Y37E3.20 F42C5.12 T09B4.t1 ZK185.9
rpl-3 T06D8.9 mex-5 ZK1321.4 rps-28 C07A9.14 W03B1.5 hmg-6 21ur-14510 Y54G9A.8 K06A4.13 drr-2 Y75B8A.23 21ur-7265 hcp-4 F59C6.15 jbts-14 B0491.t2 F12D9.18 F36H12.65 21ur-11355 his-42 21ur-9048 Y40H7A.4 21ur-14318
T11F9.16 C53C7.t1 W01D2.3 lfor-2 W03B1.17 spgt-1 sor-3 C27A2.t1 puf-3 T10B10.t2 ugt-40 C24G6.12 figl-1 F28F8.12 dld-1 T08B6.62 W08E12.7 C40C9.8 F40G12.14 21ur-859 pygl-1 K12H4.t1 F56C3.t1 atp-1 sls-2.12
scc-2 21ur-5629 egg-5 Y73B6BL.29 Y74C9A.6 ekl-4 F08G5.21 vps-32.1 rga-3 21ur-8106 F14H8.8 sec-61.G K09C6.12 rpi-2 F59C12.9 21ur-5375 C17H12.36 Y39B6A.43 H06A10.3 F46G11.11 Y69A2AR.t3 F08G5.18 Y54G9A.5 ehbp-1 mom-1
T26G10.1 M03D4.78 mpdu-1 21ur-15409 W04G5.8 Y38E10A.22 F32E10.10 T02E1.9 Y54G2A.70 K09H11.16 plrg-1 vps-37 smn-1 rpa-2 F30H5.4 F56H6.16 cul-4 ndab-2 lep-2 C17C3.2 C27H5.11 ctsa-3.1 F25H10.3 Y53F4B.47 clec-57
21ur-9312 F56F4.11 K12H4.10 F47G4.9 C06A1.9 linc-60 srx-28 lev-9 C05C9.t1 Y57G11C.1131 ZK622.t1 W03F9.1 21ur-1419 srw-129 C52E4.8 F25H10.2 eef-1G nosr-1 Y4C6B.3 fbxb-85 xrn-2 oma-2 E04F6.6 F55F3.8 B0491.t1
ife-3 W08A12.2 21ur-13616 C06B8.t2 21ur-910 mcm-4 Y57G11C.3 F12D9.t1 ubc-9 T24D8.10 Y48A6C.10 H27M09.6 dot-1.1 21ur-6874 21ur-5470 21ur-10940 H09I01.2 F38E11.9 Y9C9A.111 Y37A1B.t1 ZK622.4 hsp-16.20 rgr-1 21ur-13751 T25E4.3
K09H9.7 F32A6.t1 Y37E3.29 W01C9.6 F26E4.16 C04E7.t1 ZK897.9 aka-1 21ur-14078 K05F1.6 tag-325 cyn-7 ldp-1 Y53F4B.48 21ur-8455 C05H8.3 Y54G2A.t3 F22F1.9 rsl-24D1 Y24D9A.11 C17C3.22 ndk-1 T10B9.12 Y38E10A.24 Y23H5B.7
F28C10.5 rpl-35 21ur-4281 21ur-6292 Y73B6BL.45 21ur-7049 21ur-1872 rpb-3 21ur-5506 algn-13 cox-5A rpn-9 rpl-37A mcm-2 eelo-2 B0280.22 21ur-12419 F56H6.14 Y106G6H.16 W03C9.5 ZK1067.t1 R04D3.t3 mut-15 Y47D3A.1 Y51H4A.940
F07C6.5 Y53F4B.19 21ur-138 daf-10 F43A11.8 F56F3.10 21ur-13132 F49C5.15 F42A10.t2 mir-51 21ur-2046 smy-12 syp-3 F33C8.10 Y55F3BR.9 W03C9.9 srx-89 eif-3.C dnj-22 M163.11 wip-1 F55F3.t2 C53C7.t2 nbet-1 efl-1
C40C9.6 F55A11.11 Y73F8A.1172 C42D8.t1 set-16 tmem-258 gmn-1 eif-2Bgamma Y54B9A.1 bath-36 pdtf-1 F49C5.t4 ZK994.t2 F08G2.11 F38E1.6 mex-1 T01B4.t4 F55F3.t1 Y48G8AL.17 21ur-15662 21ur-13528 sup-39 coh-4 egrh-2 21ur-5517
ifet-1 CD4.17 linc-169 sqd-1 C34C12.8 lips-13 usp-4 Y97E10AR.6 ngat-1 piit-1 rpl-29 mrps-7 Y38E10A.31 rps-3A metl-1 sls-2.9 C06G1.t1 21ur-3398 R04D3.t2 Y39G10AR.24 C16D9.10 sls-2.11 21ur-8492 21ur-9767 C28A5.t3
pola-1 T26A8.6 21ur-13429 tba-2 Y37A1B.334 hex-3 F54E12.2 F02D10.t2 21ur-73 F56F4.10 M01E10.t1 C06B8.t1 Y105C5A.t2 T22A3.13 W04G5.7 K04G7.1 F33C8.5 ari-1.4 aldo-2 Y22D7AL.10 dna-2 F59C12.10 klp-7 F43G6.16 F25F6.4
atx-2 ecps-1 21ur-2298 F25F6.t1 F49C5.14 T03E6.13 ani-1 F59C12.t3 rps-25 F38E11.11 21ur-6489 sls-2.4 T10B9.11 F26E4.14 lin-9 nduc-2 C24H11.13 rpl-7A K03B8.11 ltd-1 sdz-14 F54D8.7 C04E7.7 nssp-73 W01D2.7
C42D8.14 21ur-3824 21ur-13801 mir-8196.2 21ur-9348 ahsa-1

Factor: snpc-1.1 (snRNA-activating protein complex subunit 1)
